Organism: Homo sapiens
Source: miRecords validated targets

Validated targets (10):
- TIMP3 (TIMP metallopeptidase inhibitor 3): PMID 22009755
- NLK (nemo like kinase): PMID 19585654
- TAF6L (TATA-box binding protein associated factor 6 like): PMID 18728182
- VSNL1 (visinin like 1): PMID 18184693
- TCL1A (TCL1 family AKT coactivator A): PMID 17178851
- GRIA2 (glutamate ionotropic receptor AMPA type subunit 2): PMID 18184693
- ESR1 (estrogen receptor 1): PMID 19684618
- CDX2 (caudal type homeobox 2): PMID 19585654
- PLAG1 (PLAG1 zinc finger): PMID 19692702
- GATA6 (GATA binding protein 6): PMID 19585654

microRNA: hsa-miR-181b
